Organism: Homo sapiens
Source: miEAA, miRWalk GO mature

microRNAs (30):
hsa-miR-125b-5p hsa-miR-103a-3p hsa-miR-155-5p hsa-let-7b-5p hsa-miR-25-3p hsa-miR-215-5p hsa-miR-769-3p hsa-miR-192-5p hsa-miR-19b-3p hsa-miR-130b-3p hsa-miR-590-3p hsa-miR-1296-5p hsa-miR-1260b hsa-miR-98-5p hsa-miR-197-3p hsa-miR-133a-3p hsa-miR-204-5p hsa-miR-340-5p hsa-miR-7-5p hsa-miR-18a-5p hsa-miR-96-5p hsa-miR-335-5p hsa-miR-26b-5p hsa-miR-128-3p hsa-miR-133b
hsa-miR-1-3p hsa-miR-324-3p hsa-miR-93-5p hsa-miR-124-3p hsa-miR-16-5p

microRNA set: GO0030552 camp binding
